Organism: Homo sapiens
Source: Harmonizome dataset DISEASES Text-mining Gene-Disease Association Evidence Scores
Set type: disease
Association: gene-disease associations from automated text-mining of biomedical literature
Measurement: association by text-mining

Genes (54):
- CRYZ (crystallin zeta)
- SEC61G (SEC61 translocon subunit gamma)
- B2M (beta-2-microglobulin)
- TAS2R30 (taste 2 receptor member 30)
- CYP1A1 (cytochrome P450 family 1 subfamily A member 1)
- PPIG (peptidylprolyl isomerase G)
- HDAC11 (histone deacetylase 11)
- SLC22A9 (solute carrier family 22 member 9)
- FGD1 (FYVE, RhoGEF and PH domain containing 1)
- KCNK5 (potassium two pore domain channel subfamily K member 5)
- CYP1A2 (cytochrome P450 family 1 subfamily A member 2)
- SLC22A11 (solute carrier family 22 member 11)
- NQO1 (NAD(P)H quinone dehydrogenase 1)
- SULT1A1 (sulfotransferase family 1A member 1)
- LRRC4C (leucine rich repeat containing 4C)
- GABRE (gamma-aminobutyric acid type A receptor subunit epsilon)
- ATP5PO (ATP synthase peripheral stalk subunit OSCP)
- ALB (albumin)
- TP53 (tumor protein p53)
- HRC (histidine rich calcium binding protein)
- SLC22A6 (solute carrier family 22 member 6)
- AOC3 (amine oxidase copper containing 3)
- CLCA2 (chloride channel accessory 2)
- NEUROD1 (neuronal differentiation 1)
- SLC22A8 (solute carrier family 22 member 8)
- GSTT1 (glutathione S-transferase theta 1)
- GSTT4 (glutathione S-transferase theta 4)
- HLA-G (major histocompatibility complex, class I, G)
- HPGDS (hematopoietic prostaglandin D synthase)
- NAGA (alpha-N-acetylgalactosaminidase)
- LCAT (lecithin-cholesterol acyltransferase)
- GSTM1 (glutathione S-transferase mu 1)
- CUBN (cubilin)
- ASPH (aspartate beta-hydroxylase)
- DECR1 (2,4-dienoyl-CoA reductase 1)
- ALAD (aminolevulinate dehydratase)
- CLCN5 (Cl-/H+ antiporter 5)
- GSS (glutathione synthetase)
- CPN1 (carboxypeptidase N subunit 1)
- TPT1 (tumor protein, translationally-controlled 1)
- ADRA1D (adrenoceptor alpha 1D)
- RALA (RAS like proto-oncogene A)
- CELA1 (chymotrypsin like elastase 1)
- CYB5A (cytochrome b5 type A)
- GSTP1 (glutathione S-transferase pi 1)
- UMOD (uromodulin)
- ANPEP (alanyl aminopeptidase, membrane)
- HSPG2 (heparan sulfate proteoglycan 2)
- RBP4 (retinol binding protein 4)
- WDFY2 (WD repeat and FYVE domain containing 2)
- CYP3A4 (cytochrome P450 family 3 subfamily A member 4)
- MYB (MYB proto-oncogene, transcription factor)
- CYP2D7 (cytochrome P450 family 2 subfamily D member 7 (gene/pseudogene))
- CYP2D6 (cytochrome P450 family 2 subfamily D member 6 (gene/pseudogene))

Gene set: balkan nephropathy
An interstitial nephritis endemic to the regions along the Danube river, in the modern countries of Croatia, Bosnia and Herzegovina, Serbia, Romania and Bulgaria. (Human Disease Ontology, DOID_3052)
